Organism: Rattus norvegicus
Source: Gene Ontology annotations
Aspect: molecular function
Evidence codes: IDA direct assay

Genes annotated directly (1):
- Cyp1a1 (cytochrome P450, family 1, subfamily a, polypeptide 1): enables, IDA PMID:18057719

GO term: flavonoid 3'-monooxygenase activity
Catalysis of the reaction: a flavonoid + NADPH + H+ + O2 = 3'-hydroxyflavonoid + NADP+ + H2O.
Identifier: GO:0016711
Parent terms: is a oxidoreductase activity, acting on paired donors, with incorporation or reduction of molecular oxygen, reduced flavin or flavoprotein as one donor, and incorporation of one atom of oxygen
